GO0048038 quinone binding
Mus musculus, miEAA, miRWalk GO mature

microRNAs (2):
- mmu-miR-206-3p
- mmu-miR-541-5p
